Organism: Homo sapiens
Source: Harmonizome dataset GeneRIF Biological Term Annotations
Set type: biological term
Association: gene-biological term associations from literature-supported statements describing functions of genes
Measurement: association by literature curation

Genes (15):
- HOXB9 (homeobox B9)
- FOXD3 (forkhead box D3)
- ATM (ATM serine/threonine kinase)
- APOA1 (apolipoprotein A1)
- CBX3 (chromobox 3)
- BRCA2 (BRCA2 DNA repair associated)
- CXCR4 (C-X-C motif chemokine receptor 4)
- PIK3CG (phosphatidylinositol-4,5-bisphosphate 3-kinase catalytic subunit gamma)
- ATXN7 (ataxin 7)
- ATR (ATR checkpoint kinase)
- TP53 (tumor protein p53)
- MIRLET7I (microRNA let-7i)
- IGF1R (insulin like growth factor 1 receptor)
- DNAJA3 (DnaJ heat shock protein family (Hsp40) member A3)
- E4F1 (E4F transcription factor 1)

Gene list: fates
